Organism: Mus musculus
Source: MSigDB 2026.2.Mm, Mammalian Phenotype Ontology

Members (9):
- Trim45 (tripartite motif-containing 45)
- Ehbp1l1 (EH domain binding protein 1-like 1)
- Atp11a (ATPase, class VI, type 11A)
- Adcy9 (adenylate cyclase 9)
- B9d2 (B9 protein domain 2)
- Cir1
- Col4a2 (collagen, type IV, alpha 2)
- Chst11 (carbohydrate sulfotransferase 11)
- Tent5c (terminal nucleotidyltransferase 5C)

Gene list: MP_ADDITIONAL_ANASTOMOSIS_BETWEEN_INTRACRANIAL_VERTEBRAL_ARTERIES
greater than the expected number of connections between the segments of the vertebral arteries located within the skull
Exact source: MP:0014003
